Disease: blepharocheilodontic syndrome 1
Species: Mus musculus
Database: Alliance of Genome Resources disease annotations
Description: A blepharocheilodontic syndrome that has material basis in heterozygous mutation in the CDH1 gene on chromosome 16q22.
Identifier: DOID:0080345
Synonyms: BCDS1
Parent terms: is a blepharocheilodontic syndrome
Evidence codes: IEA electronic annotation

Associated genes (1):
- Cdh1 (cadherin 1): implicated via orthology, IEA based on CDH1 (Hsa)
